# very long-chain fatty acid metabolic process

Organism: Homo sapiens
Source: Gene Ontology annotations
Aspect: biological process
Evidence codes: IBA biological aspect of ancestor; IDA direct assay; IEA electronic annotation; IMP mutant phenotype; ISS sequence or structural similarity; TAS traceable author statement

The chemical reactions and pathways involving a very long-chain fatty acid. A very long-chain fatty acid has an aliphatic tail containing more than 22 carbons.

Genes annotated directly (18):
- ABCD1 (ATP binding cassette subfamily D member 1): involved in, IDA PMID:29397936; IEA
- ABCD2 (ATP binding cassette subfamily D member 2): involved in, IDA (has input tetracosanoic acid) PMID:10196381; IDA PMID:29397936; IEA
- ABCD3 (ATP binding cassette subfamily D member 3): involved in, IDA PMID:29397936
- ACAA1 (acetyl-CoA acyltransferase 1): involved in, IMP PMID:2318981
- ACOT1 (acyl-CoA thioesterase 1): involved in, IDA PMID:16940157; IBA
- ACOT2 (acyl-CoA thioesterase 2): involved in, IDA PMID:16940157; IBA
- ACOT4 (acyl-CoA thioesterase 4): involved in, IDA PMID:16940157; IBA
- ACOT6 (acyl-CoA thioesterase 6): involved in, IBA
- ACOX1 (acyl-CoA oxidase 1): involved in, IMP PMID:18536048; IBA
- ACOX2 (acyl-CoA oxidase 2): involved in, IBA
- ACSBG1 (acyl-CoA synthetase bubblegum family member 1): involved in, IDA PMID:10954726
- ACSL1 (acyl-CoA synthetase long chain family member 1): involved in, IBA; IEA
- ACSL6 (acyl-CoA synthetase long chain family member 6): involved in, IBA
- CYP4F12 (cytochrome P450 family 4 subfamily F member 12): involved in, ISS
- CYP4F2 (cytochrome P450 family 4 subfamily F member 2): involved in, IDA PMID:18433732
- PEX2 (peroxisomal biogenesis factor 2): involved in, IMP PMID:9765053; IBA
- SLC27A5 (solute carrier family 27 member 5): involved in, IDA PMID:10479480
- SLC27A6 (solute carrier family 27 member 6): involved in, TAS PMID:10471116

Further genes annotated to more specific terms (14):
ELOVL3, ELOVL4, ELOVL6, ELOVL1, HACD3, TECRL, HACD1, ABCD4, ELOVL7, ELOVL5, HACD2, HACD4, TECR, ELOVL2

Identifier: GO:0000038
Synonyms: very long chain fatty acid metabolic process; very-long-chain fatty acid metabolic process; very-long-chain fatty acid metabolism
Parent terms: is a fatty acid metabolic process
Child terms with annotated genes: very long-chain fatty acid catabolic process (5); very long-chain fatty acid biosynthetic process (13)
